Organism: Escherichia coli K-12
Source: Gene Ontology annotations
Aspect: molecular function
Evidence codes: IDA direct assay; IEA electronic annotation

Genes annotated directly (1):
- aphA: enables, IDA PMID:16297670; IDA PMID:9011040; IEA

GO term: acid phosphatase activity
Catalysis of the reaction: an orthophosphoric monoester + H2O = an alcohol + phosphate, with an acid pH optimum.
Identifier: GO:0003993
Parent terms: is a phosphatase activity
